Relations of Homo sapiens DYDC2 in MSigDB transcription factor motif sets, through Pathway Commons

DYDC2 has its expression controlled by MIF; RFX1.